Set: Cancer Stem cell:Bone Marrow
Species: Homo sapiens
Database: Enrichr library CellMarker Augmented 2021
Set type: marker genes of a cell type
Resource: http://biocc.hrbmu.edu.cn/CellMarker/

Genes (94):
- MTCYBP23 (MT-CYB pseudogene 23)
- IL1B (interleukin 1 beta)
- TLR1 (toll like receptor 1)
- CARD6 (caspase recruitment domain family member 6)
- CASP4 (caspase 4)
- LDHAL6CP (lactate dehydrogenase A like 6C, pseudogene)
- SIRPB1 (signal regulatory protein beta 1)
- APOL6 (apolipoprotein L6)
- AQP9 (aquaporin 9)
- CYP4F3 (cytochrome P450 family 4 subfamily F member 3)
- NFKBIZ (NFKB inhibitor zeta)
- CASP1 (caspase 1)
- SERPINB8 (serpin family B member 8)
- USP15 (ubiquitin specific peptidase 15)
- CTBS (chitobiase)
- STEAP4 (STEAP4 metalloreductase)
- SAMD9 (sterile alpha motif domain containing 9)
- LYST (lysosomal trafficking regulator)
- GLULP5 (glutamate-ammonia ligase pseudogene 5)
- NABP1 (nucleic acid binding protein 1)
- MTND5P32 (MT-ND5 pseudogene 32)
- KCNE1 (potassium voltage-gated channel subfamily E regulatory subunit 1)
- VCPIP1 (valosin containing protein interacting protein 1)
- CSF3R (colony stimulating factor 3 receptor)
- VNN3P (vanin 3, pseudogene)
- IL1RN (interleukin 1 receptor antagonist)
- TAS2R40 (taste 2 receptor member 40)
- SPTLC3 (serine palmitoyltransferase long chain base subunit 3)
- CYB5R4 (cytochrome b5 reductase 4)
- SP100 (SP100 nuclear body protein)
- DOCK5 (dedicator of cytokinesis 5)
- TET2 (tet methylcytosine dioxygenase 2)
- SIRPB2 (signal regulatory protein beta 2)
- DPYD (dihydropyrimidine dehydrogenase)
- CPQ (carboxypeptidase Q)
- LRG1 (leucine rich alpha-2-glycoprotein 1)
- CLEC1B (C-type lectin domain family 1 member B)
- KYNU (kynureninase)
- FPR1 (formyl peptide receptor 1)
- ARG1 (arginase 1)
- CLEC4E (C-type lectin domain family 4 member E)
- UBE2W (ubiquitin conjugating enzyme E2 W)
- VNN1 (vanin 1)
- RNF149 (ring finger protein 149)
- FNIP1 (folliculin interacting protein 1)
- PLB1 (phospholipase B1)
- CASP8 (caspase 8)
- PTGS2 (prostaglandin-endoperoxide synthase 2)
- CSTA (cystatin A)
- KCNJ15 (potassium inwardly rectifying channel subfamily J member 15)
- TCP11L2 (t-complex 11 like 2)
- HIPK3 (homeodomain interacting protein kinase 3)
- SLC2A9 (solute carrier family 2 member 9)
- PTPRE (protein tyrosine phosphatase receptor type E)
- MXD1 (MAX dimerization protein 1)
- NAMPT (nicotinamide phosphoribosyltransferase)
- ADGRE2 (adhesion G protein-coupled receptor E2)
- TRIM38 (tripartite motif containing 38)
- CFLAR (CASP8 and FADD like apoptosis regulator)
- IL1RAP (interleukin 1 receptor accessory protein)
- SOD2 (superoxide dismutase 2)
- TLR4 (toll like receptor 4)
- MEFV (MEFV innate immunity regulator, pyrin)
- FAM151B (family with sequence similarity 151 member B)
- RNASEL (ribonuclease L)
- TMEM154 (transmembrane protein 154)
- MR1 (major histocompatibility complex, class I-related)
- CLEC7A (C-type lectin domain containing 7A)
- IFIT2 (interferon induced protein with tetratricopeptide repeats 2)
- LPCAT2 (lysophosphatidylcholine acyltransferase 2)
- TGFBR2 (transforming growth factor beta receptor 2)
- GCNT1P3 (glucosaminyl (N-acetyl) transferase 1 pseudogene 3)
- HPSE (heparanase)
- TREM1 (triggering receptor expressed on myeloid cells 1)
- NFE2L2 (NFE2 like bZIP transcription factor 2)
- MOSPD2 (motile sperm domain containing 2)
- IL6R (interleukin 6 receptor)
- FNDC3B (fibronectin type III domain containing 3B)
- DTX3L (deltex E3 ubiquitin ligase 3L)
- ALPK1 (alpha kinase 1)
- KIAA0825 (KIAA0825)
- S100A8 (S100 calcium binding protein A8)
- BACH1 (BTB domain and CNC homolog 1)
- S100A9 (S100 calcium binding protein A9)
- AHR (aryl hydrocarbon receptor)
- RUNX1 (RUNX family transcription factor 1)
- DDX60L (DExD/H-box 60 like)
- TLR2 (toll like receptor 2)
- MAP3K2 (mitogen-activated protein kinase kinase kinase 2)
- NCF2 (neutrophil cytosolic factor 2)
- LAMP2 (lysosome associated membrane protein 2)
- RICTOR (RPTOR independent companion of MTOR complex 2)
- TLR6 (toll like receptor 6)
- HAL (histidine ammonia-lyase)
